Organism: Homo sapiens
Source: ChEA3 tissue library, breast
Content: genes co-expressed with the factor in samples of this tissue

Co-expressed genes (300):
RP11-568K15.1, ZNF83, RP11-124L9.2, TCTN1, ZNF264, GOLGA2P5, ZNF667, ODF2L, ZNF280D, HEMK1, ZNF506, MORC4, ZNF440, SPEF2, TTC6, ZNF445, BLOC1S6, ZNF562, ZNF154, ASB3, ZNF605, ZNF43, MTRFR, FTO, FAM241A,
ANGEL2, POLR1HASP, WDPCP, ZNF814, SLC25A16, ZNF549, N4BP2L2, ZNF471, SHPRH, ZSCAN30, ZNF37BP, ZNF841, ZNF493, MPV17L, PPIP5K2, BMS1P1, ORC4, INTU, RPAP2, TMEM212, SULT1B1, TMEM45A, CFAP69, ZNF439, CCDC125,
TRMT9B, GABPB2, FRK, ZNF559, ZNF662, EFHC1, ATP9B, KPNA5, ALG11, NOPCHAP1, FBXL2, ANKRD36BP2, LRIG2, KLRD1, MIPOL1, TCAF2, NPIPB4, RP11-124L9.1, PARP15, ZNF626, HLA-DQA1, C2orf92, SLFN12L, CCDC144A, ZNF793,
SLC35A3, ZNF558, ZNF160, SZT2, ZNF621, CCDC30, FGF13, PCDHA4, NAIP, ZNF844, CACNB4, PLEKHA5, CFLAR, RPS6KA5, WTIP, CEP126, SPATA6L, ZNF266, ABCA9, ZNF383, TOGARAM2, ZNF611, TCTN2, CYP3A5, ATXN3,
CYB5R5, FMO5, KLHL3, GOLGA8J, ZNF347, EYS, RP11-153M7.3, ASTN2, C4orf36, APOL4, GTF2IRD2, FAM228B, LDHAL6CP, ZNF875, CDKL5, GOLGA8N, PIK3C3, HOOK3, CCDC122, FRY, STK33, REL, CASP10, ZNF432, SCART1,
ZKSCAN3, CYB5R4, CYSLTR1, CLN5, ZNF773, TTC34, KLHL33, B4GALNT2, HELB, SMAD2, ZNF329, ADAM32, HTN1, CRYBB2P1, ZNF470, KIR3DX1, CAPS2, GSG1, GADL1, ZNF429, UNC80, BCO2, CSPG4P12, TBC1D32, RILPL2,
CATSPERB, AGO3, ERVW-1, ZNF419, L3MBTL1, XKR9, ZNF8, ALG9, ARHGEF38, GSTM2, ICE2, USP33, ZFP14, OPHN1, RP11-98J23.1, ZNF577, FCRL5, ADCY2, SANBR, NPHP3, PPP5D1P, HERC2P9, AL023806.1, ACOT11, UGGT2,
MDM4, ABCC9, TMEM182, ZNF677, KIAA1328, ELMOD3, MYLK3, SLC30A4, GNRHR2, OLA1P3, CCDC66, RABL2A, ARL10, RASEF, ZNF670-ZNF695, FSIP2, ZNF225, SLC4A5, C4BPB, TPRXL, EFCAB6, CHST12, ZNF37A, AKR1B15, LCLAT1,
NEDD4, DNAL1, ZNF514, ZNF568, ALPK1, ZNF891, EPPIN, ARSG, AC109486.1, NAV3, ARID1B, ATP6AP1L, ZNF829, CECR7, EP400P1, ZMAT1, RP11-455G16.1, GALR1, KLF8, CFAP54, HTRA4, POU5F2, RP11-10O17.1, HERC2P8, SLC9A4,
RP11-111M22.2, RP11-484L7.2, TPH2, ZNF441, AC017081.1, AC017081.3, GLIPR1L2, TVP23C, ZNF587, THAP6, RP11-646I6.3, RP11-1023L17.1, TMEM67, DPY19L2P2, DNAH5, ZNF665, ZNF519, HERC2P5, INO80C, PATE4, GANC, NPAP1, AMY2B, GK5, PEAK1,
CA5A, AC008072.1, TFPI, MCF2L2, ANKRD44, ATP10B, ZNF529, BCLAF3, BKGD, ARHGAP15, CCDC40, ZFPM2, TEX9, RP11-308D16.2, RP11-504P24.3, RP11-169L17.3, TMEM106A, CFAP70, CEP43, KCNV1, MAPKAPK5, GYG2P1, TPM3P9, AC073333.1, KANSL1,
ADAMTSL3, ANKRD20A19P, HLA-L, WASH5P, DNHD1, PGM5P2, NPHP1, TMEM116, RP11-749H20.3, DNAJC10, ZNF224, TPTEP1, GRAMD4P3, ZNF655, INPP5B, TBC1D8B, GTF2IRD2B, SCAND2P, TIGD1, DDX60L, FBXO15, SPDYE16, IFT172, C12orf76, ZNF615

Transcription factor: ZNF528 (zinc finger protein 528)
